Organism: Homo sapiens
Source: Enrichr library PanglaoDB Augmented 2021
Set type: marker genes of a cell type
Resource: https://panglaodb.se/

Genes (204):
ADAM8, ADGRE1, ADGRE5, AHR, AIF1, ALOX5AP, AOAH, APOBR, AQP9, ARL11, BIN2, C1orf162, C3AR1, C5AR1, CCL2, CCL22, CCL24, CCL3, CCL4, CCL5, CCL7, CCR1, CCR2, CCR5, CCR7,
CD14, CD163, CD180, CD19, CD200, CD200R1, CD300A, CD300C, CD300LB, CD300LF, CD33, CD36, CD3E, CD48, CD53, CD5L, CD68, CD74, CD80, CD83, CD84, CD86, CHIT1, CLEC10A, CLEC12A,
CLEC4D, CLEC5A, CLEC6A, CLEC7A, CPM, CSF1R, CSF2RB, CSF3R, CTSK, CTSS, CX3CR1, CXCL1, CXCL16, CXCL2, CYBB, CYP27A1, CYTH4, CYTIP, DAB2, DNASE1L3, DOK2, DUSP5, EGLN3, EVI2B, F13A1,
FABP4, FCER1G, FCGR1A, FCGR2B, FCGR2C, FCGR3A, FGD2, FGL2, FGR, FMNL1, FPR1, FUT4, GATA6, GDF15, GPNMB, GPR132, GPR171, GPR34, HAVCR2, HCK, HFE, HILPDA, HK3, HLA-DRA, HPGD,
HPGDS, IFNAR2, IGSF6, IL10RA, IL1B, IL4R, IRF5, ITGAL, ITGAM, ITGAX, ITGB2, JAML, LAIR1, LAPTM5, LCP2, LGALS3, LGALS9, LILRA1, LILRA5, LILRB1, LILRB2, LILRB4, LPCAT2, LRRC25, LSP1,
LST1, LY86, LYVE1, LYZ, MAF, MARCHF1, MMP12, MMP9, MNDA, MPEG1, MRC1, MS4A14, MS4A4A, MS4A6A, MS4A7, MYO1F, MYO1G, NAAA, NCEH1, NCF1, NCF1B, NCF1C, NCF2, NCF4, NFAM1,
NR4A3, NRP2, P2RY6, PARP14, PARVG, PIK3R5, PLEK, PLTP, PPARG, PTAFR, PTPRC, RAB20, RAB7B, RBPJ, RGS1, RNASE6, RUNX3, S100A4, S100A8, SAMSN1, SASH3, SCIMP, SELENOP, SIGLEC1, SIGLEC7,
SIGLEC9, SLA, SLAMF7, SLAMF9, SLC11A1, SLC15A3, SLC37A2, SLC7A7, SLCO2B1, SNX20, SPI1, STAB1, SYK, TAGAP, TFEC, TGFBR1, TLR1, TLR2, TLR4, TLR8, TNF, TNFRSF1B, TREM1, TREM2, TREML4,
TYROBP, UCP2, VSIG4, WDFY4

Gene set: Macrophages
